isolated microphthalmia 4
Rattus norvegicus, Rat Genome Database disease ontology annotations

An isolated microphthalmia that has material basis in mutation in the GDF6 gene on chromosome 8q22.

Identifier: DOID:0060836
Synonyms: MCOP4
Parent terms: is a monogenic disease; is a isolated microphthalmia
Evidence codes: ISO sequence orthology

Genes annotated directly (1):
- Gdf6 (growth differentiation factor 6): ISO from CTD; ISO from OMIM; ISO from ClinVar PMID:18425797
